# positive regulation of epidermal growth factor receptor signaling pathway (GO:0045742)

Organism: Drosophila melanogaster
Source: FlyEnrichr library GO Biological Process 2018
Set type: genes annotated to a Gene Ontology biological process

Genes (10):
- brm (brahma)
- holn1 (hole-in-one)
- Krn (Keren)
- mop (myopic)
- rau (rau)
- rho (rhomboid)
- Socs44A (Suppressor of Cytokine Signaling at 44A)
- spi (spitz)
- vn (vein)
- Vps4 (Vacuolar protein sorting 4)
